Organism: Homo sapiens
Source: MSigDB 2026.2.Hs, Human Phenotype Ontology

Members (43):
ANKRD55 BLM BRD4 CD247 CPLX1 CTBP1 EBP EMG1 ERCC8 FGFRL1 GATA3 GNPTAB HDAC8 IGF1 IL2RA IL2RB INSR LETM1 LHX4 MAU2 MCCC1 NIN NIPBL NSD2 POU1F1
PPP1R15B PRIM1 PTPN2 PTPN22 RAD21 RBMX RNU4ATAC RPL10 RYR1 SHPK SMC1A SMC3 STAT4 STAT5B TBC1D20 TRMT10A TSHB WFS1

Set: HP_SEVERE_POSTNATAL_GROWTH_RETARDATION
Severe postnatal growth retardation. Severely slow or limited growth after birth, being four standard deviations or more below age- and sex-related norms. [https://orcid.org/0000-0002-6410-0882]
Exact source: HP:0008850
